# DIZOCILPINE

Organism: Homo sapiens
Source: DSigDB
Evidence: PubChem bioassay activity

Targets (1):
- CBX1 (chromobox 1): Potency 0.0075 uM
